Stromal cell, Embryo
Mus musculus, CellMarker 2.0

Cell Ontology: CL:0000499
Papers: The single-cell transcriptional landscape of mammalian organogenesis. Nature 2019 (PMID 30787437)
Tissue: Embryo
Condition: normal

Marker genes (3):
- Bmpr1a (bone morphogenetic protein receptor, type 1A): experiment (PMID 30787437)
- Prtg (protogenin): experiment (PMID 30787437)
- Il23a (interleukin 23, alpha subunit p19): experiment (PMID 30787437)
